Compounds and their targets, Probes & Drugs
Organism: Homo sapiens

PD181972: CYP17A1 (biochemical pActivity 5.79)
PD178996: CYP17A1 (biochemical pActivity 5.8)
PD178756: CYP17A1 (biochemical pActivity 5.85)
PD004462: CYP17A1 (biochemical pActivity 6.0); CYP11B2 (cellular pActivity 6.2); CYP11B1 (cellular pActivity 7.5)
N-3-(4-bromophenyl)propyl imidazole: CYP17A1 (biochemical pActivity 6.01)
PD178754: CYP17A1 (biochemical pActivity 6.02)
PD178777: CYP17A1 (biochemical pActivity 6.04)
PD186913: CYP17A1 (biochemical pActivity 6.06); CYP11B1 (biochemical pActivity 6.51); CYP11B2 (biochemical pActivity 6.25)
PD178784: CYP17A1 (biochemical pActivity 6.11)
PD181640: CYP17A1 (biochemical pActivity 6.11)
PD182772: CYP17A1 (biochemical pActivity 6.16); CYP11B1 (biochemical pActivity 6.16; cellular pActivity 6.16); CYP11B2 (biochemical pActivity 8.52; cellular pActivity 8.53)
PD210313: CYP17A1 (biochemical pActivity 6.21)
PD178786: CYP17A1 (biochemical pActivity 6.24)
PD220457: CYP17A1 (biochemical pActivity 6.26)
CDRI-80-574: CYP17A1 (biochemical pActivity 6.3)
VNPP433-3β: CYP17A1 (biochemical pActivity 6.32); AR (cellular pActivity 6.72)
PD178788: CYP17A1 (biochemical pActivity 6.35)
PD178749: CYP17A1 (biochemical pActivity 6.41)
PD178755: CYP17A1 (biochemical pActivity 6.43)
PD181389: CYP17A1 (biochemical pActivity 6.46)
PD178783: CYP17A1 (biochemical pActivity 6.51)
PD178787: CYP17A1 (biochemical pActivity 6.52)
SU 10603: CYP17A1 (biochemical pActivity 6.52)
GALETERONE: CYP17A1 (biochemical pActivity 6.52; cellular pActivity 6.52)
PD188133: CYP17A1 (biochemical pActivity 6.54)
PD160748: CYP17A1 (biochemical pActivity 6.55)
PD188131: CYP17A1 (biochemical pActivity 6.71)
PD181553: CYP17A1 (biochemical pActivity 6.72)
ICX5609260: CYP17A1 (biochemical pActivity 6.75)
PD188126: CYP17A1 (biochemical pActivity 6.79)
PD188130: CYP17A1 (biochemical pActivity 6.82)
PD183023: CYP17A1 (biochemical pActivity 7.0)
PD062379: CYP17A1 (biochemical pActivity 7.32)
VN/107-1: CYP17A1 (biochemical pActivity 7.32)
ICX5600112: CYP17A1 (biochemical pActivity 7.4)
PD129514: CYP17A1 (biochemical pActivity 7.55)
PD178748: CYP17A1 (biochemical pActivity 7.68)
PD119050: CYP17A1 (biochemical pActivity 7.68); CYP21A2 (cellular pActivity 5.98); CYP11B1 (cellular pActivity 6.06)
VN/85-1: CYP17A1 (biochemical pActivity 7.7)
VN/87-1: CYP17A1 (biochemical pActivity 8.37)
